GO term: L-lysine N6-acetyltransferase activity, acting on acetyl phosphate as donor
Species: Sus scrofa
Database: Gene Ontology annotations
Description: Catalysis of the reaction: acetyl phosphate + L-lysine = phosphate + N6-acetyl-L-lysine.
Identifier: GO:0004468
Synonyms: lysine acetyltransferase activity; lysine N-acetyltransferase activity, acting on acetyl phosphate as donor
Parent terms: is a L-amino-acid N-acetyltransferase activity
Aspect: molecular function
Evidence codes: IEA electronic annotation; ISS sequence or structural similarity

Genes annotated directly (3):
- ATAT1 (alpha tubulin acetyltransferase 1): enables, IEA; ISS
- KAT2B (lysine acetyltransferase 2B): enables, IEA
- EP300 (E1A binding protein p300): enables, IEA
